# gamma-aminobutyric acid signaling pathway

Organism: Bos taurus
Source: Gene Ontology annotations
Aspect: biological process
Evidence codes: IBA biological aspect of ancestor; IEA electronic annotation; ISS sequence or structural similarity

The series of molecular signals generated by the binding of gamma-aminobutyric acid (GABA, 4-aminobutyrate), an amino acid which acts as a neurotransmitter in some organisms, to its receptor on the surface of a target cell.

Genes annotated directly (4):
- GABBR1 (gamma-aminobutyric acid type B receptor subunit 1): involved in, IBA; IEA
- GABRB1 (gamma-aminobutyric acid type A receptor subunit beta1): involved in, ISS; IEA
- GPR156 (G protein-coupled receptor 156): involved in, IBA
- PLCL2 (phospholipase C like 2): involved in, IBA

Genes annotated directly: involved in, IEA (10):
GABBR2 GABRA1 GABRA2 GABRA3 GABRA4 GABRA5 GABRA6 GABRG1 GABRG2 GABRG3

Identifier: GO:0007214
Synonyms: 4-aminobutanoate signaling pathway; 4-aminobutanoate signalling pathway; 4-aminobutyrate signaling pathway; 4-aminobutyrate signalling pathway; GABA signaling pathway; GABA signalling pathway
Parent terms: is a cell-cell signaling
